Organism: Homo sapiens
Source: ChEA3 tissue library, lung
Content: genes co-expressed with the factor in samples of this tissue

Co-expressed genes (300):
WDR74, SACK1A, NRSN1, ST8SIA1, ZNF638, PTCH2, EPHA3, GLRX5, OSBPL10, PLCG2, H4C11, BLTP3A, H3C13, RREB1, GNPTAB, TTI2, ZBTB37, H2AC12, YEATS2, NDUFB1, H4C2, TMEM14EP, WDFY3, SYNE1, KMT2C,
BLTP1, H2AC4, VPS13D, MICA, H2BC3, H4C1, ZNF460, ZNF277, H3C15, H3C14, BRWD1, GTF2IRD2, MACF1, SIAE, S1PR3, SMG1P1, MAPK9, BAZ2B, UTRN, ZNF3, CCL16, H3C12, GON4L, ZNF781, ZNF623,
MTRNR2L11, VPS50, DACT3, PLLP, WDR31, ARGFXP1, CTC1, ZNF688, MARCKSL1P2, MTND4LP9, LPP, RP11-767L7.2, ATP5PD, HERC1, ZFR2, FKRP, PHIP, AKAP9, RP11-315D13.1, CHD9, AP3B2, RC3H1, ZNF91, TNRC6B, TMEM107,
TAF1D, MDM4, HMCN1, SHF, TSPAN10, ARIH1, NBEAL1, VPS13C, MSX1, SPG11, H2AC7, ZBTB20, AC098614.2, ARID1B, H4C13, AC069063.1, DMXL1, C5orf63, MYCBP2, ASH1L, ARHGEF12, RALGAPA2, ALMS1, NPHP1, CDC5L,
RPS6KA6, DBP, H4C9, SMG1P4, AMT, CPT2, RTCA, GXYLT2, UBN2, DOP1A, HINT3, KCNMB4, RP11-351O1.3, LRBA, PPEF2, STARD9, ZNF160, RP11-1023L17.1, DNM1P47, ANK3, NDUFB4P6, H2BC10, PURA, RP11-274B21.1, OPRK1,
CEP350, PSG2, NHLRC2, MGA, ABCA6, LNX2, KANSL1L, H2BC11, PPP1R12B, PPP1R9A, XYLT2, AC004386.4, EXOSC6, ARGFX, H4C4, MIGA1, H2AC21, MAPKBP1, RP11-384L8.2, H3C3, ADRB1, PARP14, RP11-201O14.2, KIAA0586, PGPEP1,
E2F3P2, ELK4, EHMT1, FAT4, H4C14, ADGRV1, ICA1L, ZNF407, NFIA, SGPL1, RP11-17E4.1, HLCS, ZNF652, AQR, LMO3, PCDHGB8P, HOOK3, ADAMTS18, TMEM120B, CELF5, LRIG2, CSKMT, H2BC17, TULP4, H3P4,
OR51E2, LGR6, PATJ, DNAJB14, EFCAB12, SAMD12, TRPM7, RNY4P13, DOCK4, ZNF451, TEDDM1, DGKH, USP34, TTN, GPR137C, NUGGC, YIPF4, DNAL1, SETBP1, TET2, PHC3, MRPL42, NPIPB4, TBR1, CH17-472G23.4,
GCM1, ZNF254, CRYBG3, H4C6, ZNF500, U91328.2, UBR3, ZNF66, NOVA1, MON2, AL137164.1, ZNF284, SCAF8, GUCY1A2, HELZ, ZNF264, CPLANE1, ALG14, ADCY9, DST, ATM, RNF169, AGO3, DPPA4, BPTF,
CACNA1C, RP11-252A24.2, RIMBP3, HES7, ACSF2, GAN, SETX, POM121L9P, PRSS48, AC121251.1, PPIAL4G, KIN, HIVEP1, KDM3B, ATAD2B, HIPK3, AFF1, MDN1, BAG4, NOTCH2NLA, H2BC5, AC002429.4, NF1, FAM110D, RP11-628J14.1,
TAOK1, ANKRD62, MYO9A, RP11-183E9.2, RP11-350G24.2, MED13L, ZDHHC21, PRMT7, VTI1A, SFI1, BMP2K, MAST4, H2AC20, TVP23C, LRAT, SNRPGP18, FOXB1, PLCD4, MRTFB, LASP1NB, SLITRK2, AC104058.1, RP11-611O2.6, ZNF587, ZNF121,
RP11-373N22.4, SMG1, HEMK1, RP11-829H16.5, MTRNR2L1, RP11-239C9.1, PLXDC2, CIITA, MBD5, AC008686.1, ISCA1, ASAH2B, RPS3AP46, SNX13, ADPRHL1, RP1-224A6.8, TUBD1, AC159540.14, GPATCH2L, DDX19A, GDPGP1, SEC22A, PSD4, TOR1AIP2, RP11-1070B7.1

Transcription factor: ZNF354B (zinc finger protein 354B)
